protein serine/threonine phosphatase inhibitor activity
Bos taurus, Gene Ontology annotations

Binds to and stops, prevents or reduces the activity of a serine/threonine protein phosphatase, an enzyme that catalyzes the reaction: protein serine/threonine phosphate + H2O = protein serine/threonine + phosphate.

Identifier: GO:0004865
Parent terms: is a protein phosphatase inhibitor activity
Aspect: molecular function
Evidence codes: IBA biological aspect of ancestor; IEA electronic annotation

Genes annotated directly: enables, IEA (5):
TPRN, PABIR2, PPP4R4, A0AAA9RVQ9, A0AAA9TT39

Genes annotated directly: enables, IBA (5):
PPP1R17, E1B7I6, A0A3Q1M8X6, LOC783497, PPP1R8
